JHH6 LIVER TenPx41
Homo sapiens, Enrichr library CCLE Proteomics 2020

Set type: proteins with high abundance in a cell line or tissue by mass spectrometry
Resource: https://portals.broadinstitute.org/ccle

Genes (311):
ABCD1, ACTR8, ADCK5, AFF3, AGPS, AIFM2, AKR1B15, AKR1C1, AKR1C3, ALDH3A1, ALDH3A2, AMD1, ANAPC2, ANLN, ANXA10, AP1G2, APEX1, ARHGAP39, ARMC7, ATP5F1C, ATP5F1E, ATP5MF-PTCD1, ATP8B2, ATXN7L2, AURKA,
AURKB, B4GALNT2, BET1L, BICC1, BOP1, BTRC, C1orf159, CADM1, CARD10, CARD19, CARS1, CCDC141, CCNA2, CCNB1, CCNH, CDC20, CDC73, CDCA3, CDK5RAP2, CDK7, CEP72, CES1, CHCHD2, CHST11, CLIC6,
CLPTM1, CLTC, CNIH4, CNN1, COL13A1, COMMD3-BMI1, COQ4, CPPED1, CPT1A, CRAT, CRNKL1, CSRP1, CSRP3, CUL4B, CWC22, CYP2S1, CYP4F11, CYREN, DDB1, DDX21, DDX4, DDX47, DGKK, DHX15, DNLZ,
DOCK9, DPY19L1, DROSHA, ECPAS, EEF1G, EIF2S1, EPHX1, ERCC2, ERCC3, ERICH5, ESAM, ETFB, EXOC6, FAM135A, FAM9C, FASTKD3, FER1L4, FHL3, FLNA, GCAT, GCLM, GFRA1, GGPS1, GGT1, GLS,
GNPAT, GOLPH3, GREM1, GSR, GTF2H1, GTF2H3, GTF2H4, HBG2, HEATR1, HIP1, HKDC1, HSCB, HYI, IBA57, ICE1, IDH3G, IFIT5, IGFLR1, IGKC, JCHAIN, JTB, KCTD20, KIF18A, KIFC1, KLHL4,
KLHL42, KLHL5, LAMB4, LBR, LGALS8, LMCD1, LONP1, LRPPRC, LRRC20, LSM10, LURAP1L, LYPLAL1, MAP3K20, MEGF9, METAP1D, METTL8, MFF, MGST1, MIEF1, MOSPD1, MPV17L2, MRPL18, MRPL44, MRPL48, MRPS2,
MRPS26, MRPS9, MRTO4, MTCL3, MTCP1, MTG2, MTX1, MXRA5, MYH11, NARS2, NCAPD3, NCAPG2, NCAPH2, NCF2, NDUFA6, NDUFAF6, NEBL, NHERF2, NOL10, NOL6, NR0B1, NRCAM, NSD1, NSUN2, NTPCR,
NXF1, OLAH, OLFML3, PAPLN, PARG, PARP1, PARP2, PC, PCNT, PCP4, PCSK5, PDCD1LG2, PDHA1, PDLIM7, PES1, PGD, PHB2, PHLDA2, PHLPP2, PHYHD1, PID1, PIP4P1, PNPLA8, POLD1, POLR3F,
PORCN, POU4F1, PPP1R13L, PRIM1, PRIM2, PRKDC, PRPF6, PTGR1, PVR, PXDC1, QPCTL, RAB5IF, RAP1GAP, RBX1, RGPD2, RICTOR, RMDN2, RNF121, RNF130, RPL7L1, RPP21, RPP40, RPS10, RRP12, RRP8,
RUFY1, RUFY2, SAA1, SAMM50, SCAND1, SCG5, SCLT1, SCO2, SEC24C, SH3BP4, SHANK2, SHROOM2, SIPA1L2, SLC25A22, SLC29A3, SLC31A1, SLC52A3, SLC9A8, SMAD9, SMG5, SMIM20, SMYD3, SNRNP200, SPDL1, SPECC1L,
SPTAN1, SPTBN1, SRXN1, SSRP1, STARD7, STIMATE-MUSTN1, STK38L, SUPT16H, SUPV3L1, SUV39H1, TALDO1, TARS1, TBC1D10A, TBL3, TBX15, TEX10, TFB2M, TGOLN2, TIMM17B, TIMM23, TIMM29, TINF2, TKT, TLK1, TMEM147,
TMEM87B, TOP2A, TOP3A, TRIM55, TRIO, TRMU, TRPM6, TRRAP, TRUB2, TUBA4A, TUBA8, TXNRD1, UGDH, URB1, UTP20, UTP25, VCAM1, VCL, VPS52, WDR12, WDR19, WDR4, WEE1, WNK4, XIRP1,
XRCC5, XRCC6, YIPF1, ZC3H3, ZDHHC17, ZDHHC8, ZFYVE28, ZNF264, ZNF277, ZNF383, ZNF561
